# Trl (Trithorax-like) (part 3 of 3)

Organism: Drosophila melanogaster
Source: GTRD 18.06
Method: at least one ChIP-seq meta-cluster of the factor in the promoter, -1000 to +100 bp from the transcription start site

Bound genes, continued:
CG3309, CG5773, RpS5a, CG17211, Fer2LCH, mtm, CG6878, SelG, Hsp68, Dek, mxt, CG32944, Chi, Dad1, P5CDh1, p53, tous, CG15107, Nup188, CG12104, lncRNA:CR43917, CCAP, Samtor, CG2865, VhaM9.7-b,
Daxx, MTA1-like, CG13978, Cyp313a2, Tes, Slbp, lncRNA:CR44951, f, Tmtc3, mud, zld, CG7231, CG46311, CG32182, RpS15Aa, CG12224, lqf, unc-13-4A, CR43142, lncRNA:TS9, AlkB, CG7430, CG17834, fax, CG10384,
tmod, lncRNA:CR31781, corto, Rox8, CG15445, gcm2, CG13784, CG14882, JMJD6, FBgn0039177, boca, Taf7, Cirl, Nepl19, CG9040, g, CG13384, CG17528, mir-279, lncRNA:CR43900, eEF1alpha1, Usp1, CG11562, stumps, Sting,
CG42353, Nuak, Nup214, cpx, Rgk1, Optix, Ugt303B3, Dfd, fd59A, lncRNA:CR45441, mir-9388, PRL-1, CG1468, smal, FucTB, LanB1, CR44003, Eglp1, snRNA:U7, RpL7, fkh, CG17078, lncRNA:CR44503, FBgn0263755, AstC,
CASK, CG7166, CG34221, SmD3, RhoGEF64C, CG7394, CG5937, elB, CG12769, Shawn, CG11170, Srg3, Drsl4, CG7296, CG44094, Rb97D, lncRNA:CR46004, Nmdar2, if, Cortactin, lncRNA:CR45005, Aps, FBgn0037645, SLIRP2, Dronc,
lncRNA:CR45916, mir-4918, CG30467, MCTS1, tRNA:Ile-AAT-2-1Psi, FBgn0029899, Gmap, CG43795, mnb, orb2, babos, CG5033, CG10073, CG10005, lncRNA:CR46229, CG6195, CG3847, Ip6k, lncRNA:CR44084, FBgn0031842, lncRNA:CR45204, CG9300, PICK1, CG9114, CG4586,
CG15611, CG1273, CG34253, CG31021, gbb, INPP5E, CG3386, CG11899, lncRNA:CR43287, GstE7, CCKLR-17D3, pbl, ZnT41F, lncRNA:CR45478, lncRNA:CR44652, mir-4986, skd, chic, ImpE2, CG15625, lncRNA:CR44520, lncRNA:CR45433, Cchl, RNF220, Caf1-180,
CG7655, pk, Glyat, CG18596, CG14292, snRNA:U11, IFT52, Syx1A, eIF3a, Pak, Bap111, Jhbp3, CG8468, eIF2Bepsilon, beat-Vc, rdo, CG42675, KP78b, lncRNA:CR46259, Timp, 2mit, eRF1, BG642167, CG45060, Eaat2,
CG34398, TwdlU, lncRNA:CR45533, nej, snoRNA:Me28S-A774a, sbb, fok, CG15525, dor, CG8087, pigs, lncRNA:CR44733, wat, Nep3, fs(1)K10, Sf3b6, RpL30, CG13654, Gen, cact, Syx4, pes, CG12091, sigmar, CG2211,
Lac, LRR, CG2887, al, E2f2, CG2812, sel, mnd, Mks1, CG11409, Mic26-27, Tpst, Nup44A, CG4666, robo2, Tre1, CD98hc, CG30375, CG7381, Nlg3, Atg6, CG31705, Cdk4, Kif3C, stmA,
EcR, alph, lncRNA:CR45231, eIF3d1, CG43116, Dhc36C, bon, Dh31-R, CG42662, Sfp87B, Hayan, CG9173, l(3)L1231, CG6972, Jheh2, rhea, mRpS18B, CG32687, cana, Tango11, CG42394, veil, dia, CG18324, btsz,
wupA, lncRNA:CR45047, ssp7, AspRS, CG32801, Bbd, lncRNA:CR46062, Diap1, ssh, CG14778, SmydA-1, CG42837, CG14395, CG31862, CG6683, CG34126, fs(1)h, MP1, CG32845, Ocrl, Rpn8, CG30099, Magi, Decay, mir-2500,
CG44000, PGAP1, Osi17, lncRNA:CR45758, CG34384, mav, Pat1, CG12863, Ppa, asRNA:CR44382, Uch-L5, BORCS5, CG1812, tRNA:Ile-AAT-1-6, RtcB, alpha-Est8, mir-4985, Rbp9, galectin, Amun, CR43359, fus, CG10660, SCAP, AttA,
Hrb87F, nyo, Kua, kat-60L1, stet, mTor, CG3632, Agpat1, scu, CG33286, Hmgcr, lncRNA:CR45404, CG8135, CG15908, ZnT77C, CG2818, lncRNA:CR42862, CG13937, CG1265, RpL23, CG43124, FBgn0028993, TfIIS, CG31262, snama,
ReepA, CG13032, asRNA:CR43466, CG13045, CG3566, CG7627, RpS20, GstO1, B52, CG11050, lncRNA:CR44740, Sik2, rho-7, CG34457, dmpd, Hdc, CG45307, CG5191, fuss, hfp, E5, Keap1, CG9743, hdm, D1,
Tsr1, CG34357, SmydA-2, Nup93-1, Hem, Sema1a, CG14966, MED26, Kdm4B, asRNA:CR44724, mat, Lrt, GluRIB, CG4199, CG34001, asRNA:CR31084, glu, CG44838, HmgZ, CG14275, ATPsynF, NANS, Sry-alpha, Cip4, CG15117,
CG14400, eIF3m, aay, CG6040, Myo28B1, Mpp6, drk, Wnt4, cn, lncRNA:CR45539, CG2975, Pez, glo, trbd, FucT6, RunxA, repo, lncRNA:CR45566, CG14244, Bsg, nwk, CG12213, pwn, CG32225, CG4119,
OtopLa, vig, mir-1000, lncRNA:CR43270, CNMa, nAChRbeta3, Hey, snoRNA:Me28S-G3081a, dnt, CG4496, Ppat-Dpck, D19A, CG43851, CG9795, Ugt35A1, FBgn0036125, lncRNA:CR44199, Skel, Cyp6a16, Snp, asRNA:CR45163, CG10336, eIF2alpha, CG10089, CG17724,
lncRNA:CR13130, exex, MCPH1, CG14958, Roe1, Hr39, CG7974, nmo, CheA56a, CG18170, CG14645, CR11023, Shmt, CG8841, wapl, CG18368, Eip63F-1, Nbr, Obp19b, vn, CG12182, Nipsnap, erm, lncRNA:CR44620, mmy,
Reg-5, prage, CG13287, CG12376, vg, CG2269, Rala, scny, CG13220, CG33080, snoRNA:Psi28S-1232, RpS10a, CG15120, Psf2, dgo, Tsp42Eg, galla-2, Lhr, Phb2, CG9304, chrb, fng, CG9986, CG14757, lncRNA:CR45608,
hop, mir-4976, ATP8B, snoRNA:Psi28S-2444, CG13707, CR44383, l(1)10Bb, pita, CG31510, Cys, l(3)87Df, stai, Act42A, lncRNA:CR44339, Gel, Rnf11, Eo, CG9586, SAK, Taf1, mir-282, tRNA:Ile-AAT-1-4, CG17065, C3G, Ttc1,
lncRNA:CR43899, CG31998, 5-HT2A, CG14131, l(3)psg2, CG32762, ncd, Usp47, CG7369, Hipk, SPARC, dgt1, CaBP1, snRNA:U12, ND-B8, ovo, asRNA:CR44062, dpa, antr, dpr17, asRNA:CR46071, Nup37, NSD, Ance, Pkc98E,
Dlic, lncRNA:CR44760, lncRNA:CR45018, tRNA:Ala-CGC-1-2, CG32243, CG17672, Dscam1, eRF3, CG15536, Galphao, TkR99D, CG1504, CG32369, CG11089, app, Spn88Eb, Dhps, Osi4, FBgn0027885, CG4115, qkr54B, Cul1, flw, CG9427, lncRNA:CR44524,
Crk, Rab18, CG43814, asRNA:CR45104, Prx5, Arfrp1, neo, GluClalpha, nAChRalpha5, Ir52b, CG1572, fj, CG34196, CG34212, CR33629, Alh, Cpr50Cb, Tsp, squ, T48, Rtel1, lncRNA:CR44479, CG9107, CG5002, EndoU,
shd, mir-4949, mRpL53, Grip84, AP-1gamma, lncRNA:CR44973, Adgf-A2, CG3281, Txl, BG642163, ind, qless, tRNA:Gly-GCC-1-1, Hmx, rudhira, SmydA-8, CG31195, FBgn0266421, CG13739, lncRNA:CR45269, Fmo-2, mGluR, alpha-Man-IIb, GstE9, dan,
dtn, lncRNA:CR44206, CG1544, CG4297, Syx16, smog, side-V, Rack1, tutl, Cyp6a2, Vps13D, Arms, CG15353, jar, asRNA:CR44293, lncRNA:CR43721, CG16753, Osi8, PsGEF, CG3919, Orco, neur, Prosap, lncRNA:CR44713, PGRP-LD,
TkR86C, Daao1, OXA1L, CG2841, Yip1d1, Tbca, CG17919, jim, Rbp, cav, mRpS6, CkIIbeta, toy, CG8818, ktub, CG11658, Ifrd1, CG5561, CG34325, lncRNA:CR43498, CG5376, ChLD3, CG30440, lncRNA:CR45639, Cbs,
Ggt-1, Secp43, sba, CG33939, CG14434, lncRNA:CR45659, CG13398, CG9360, pdgy, Pkc53E, tRNA:Arg-TCG-2-1, asRNA:CR45874, CG1416, cpa, CG34174, dj-1beta, spag, shot, Pgant5, l(3)04053, CG3955, CG13073, homer, LysX, CG1637,
kek2, msn, Akap200, eIF2Bdelta, Grip91, CG6923, metro, CG12128, CG34034, Hmg-2, plx, JIL-1, Nha1, Jarid2, CG4301, CG7849, CG10934, PheRS-m, CG30466, CG42656, lmd, Uvrag, Ugt50B3, CG1299, aurA,
Bap55, Mical, CG7966, TTLL12, Muc68D, Pgant4, Pex1, CG4596, janB, Mfe2, Rab21, RyR, bin, cv-c, CG5254, CG45092, CalpA, CG4615, CG43850, DhpD, CG17896, GstD4, CG32590, Zip71B, CG34299,
CG15861, PlexA, klar, Ten-m, CG31546, eIF4A, lncRNA:CR42861, ey, btz, CG17036, Gpb5, Svil, Fife, FBgn0036998, lncRNA:CR44813, Dap160, Shab, CG12768, Eh, CG31076, garz, CG3698, CG7781, sick, lncRNA:CR43973,
CG9297, RpS27, sncRNA:641, FBgn0086080, bys, twi, CG13380, lncRNA:CR45624, BTBD9, ca, FBgn0260441, Atg16, Dscam3, CG4949, nahoda, qtc, Galphai, lncRNA:CR45169, Nt5a, CG12828, Rsbp15, tant, ect, CG13096, mir-994,
Phf7, Tollo, CG12071, Kcmf1, plum, akirin, spas, Smyd5, Ptr, tRNA:Leu-TAG-1-1, CG34015, Spn28F, CG3124, CG6701, CG14545, GILT3, UQCR-11L, Nrt, tRNA:Tyr-GTA-1-8, CG43389, RFeSP, Rab30, CG4853, Fbw5, CG14856,
snoRNA:Me18S-G1952, rpr, PIG-L, pic, CG7881, CG5509, tRNA:Tyr-GTA-1-9, Zmynd8, CG43366, ttm3, Dlc90F, dod, CG13775, Spase12, Cdc16, salr, mtSSB, CG3376, CG12910, CG8642, CG10949, Ac76E, PNPase, CG5043, Pdfr,
CG7133, Pex11c, Stat92E, Shaw, CG2993, lncRNA:CR45168, Fer1HCH, lncRNA:CR43130, gb, CheB42c, Tom, REG, fog, nop5, COX7C, CG8765, X11Lbeta, CG43954, CG14383, pyd, dpp, stck, asRNA:CR44160, AcCoAS, Rcd5,
ash2, Lerp, Hs3st-B, mlt, CG44477, Mondo, AnxB10, how, lncRNA:CR45756, CG11307, zen, Hil, mbc, bbx, CG46319, tyf, bbg, Jupiter, Npc2a, tai, RecQ5, lncRNA:CR45291, CG1407, lncRNA:CR44742, CG4702,
CG16786, lncRNA:CR45153, dome, Psa, Cpsf160, CG11883, CG12560, Sema2a, CR43087, Sobp, Mhcl, CG33465, Tim17b1, Ocho, LBR, Ntf-2r, CG13055, CG12099, dpr8, sqd, RpL9, CG10939, CoRest, CG2003, sced,
CG11438, CHKov1, CG5611, RpL7A, ben, lncRNA:CR45021, Pi4KIIalpha, Acsl, Galt, CG42260, mir-9373, lncRNA:CR45010, fu, prtp, PKD, CG13177, GstE8, CR43240, Eno, lncRNA:CR31840, meng, snoRNA:U49:66Db, RpL8, Rab40, lncRNA:CR44917,
Dus4, Mesh1, CG10512, Gld, FBgn0261014, LanB2, CG14573, Sf3b1, Adss, Src64B, lncRNA:CR44334, Zw, Dcp-1, CG2310, Prosbeta5, dib, CG3430, lncRNA:CR44057, Spn42Dd, CG5504, asRNA:CR43481, CG33946, Kah, CG8149, lncRNA:CR45228,
Kat60, Prosalpha4, CG5160, sprt, CG7518, CG14903, CG5292, Cyp6a23, CG14450, lncRNA:CR45662, CG46281, PIG-C, cl, CG14247, l(3)05822, CG34164, CG11068, RpL11, CG34115, Pfas, CG31974, SLO2, PolA1, FucTA, CG11294,
bsh, lncRNA:CR46056, Usp10, CG13408, ergic53, CG13833, IM33, CG5569, Inx3, CG43783, asRNA:CR45485, lncRNA:CR44498, CG2972, CG12288, CG2004, Actbeta, CG43102, CG43779, Dyrk2, bves, pths, CDase, CG33144, Jon65Ai, CG30043,
Elp5, CstF64, gem, CG10936, regucalcin, asRNA:CR44321, Ino80, CG5877, CG8321, sns, dati, CG18622, tRNA:Asp-GTC-1-4, CG13377, CG13085, P5cr-2, CG45263, tow, mir-13a, dpr20, Nelf-A, Col4a1, Prp16, dsx, CG34331,
mir-9384, Pax, lncRNA:CR44919, Ugt302E1, CG10581, RpS26, CG17549, CG13373, dpn, Strn-Mlck, lncRNA:CR44593, slgA, RpL7-like, lncRNA:CR44697, lncRNA:CR43995, Polr2I, CG13875, CG15765, eyg, Dic1, CG30122, Doa, CG12672, tRNA:Ser-AGA-3-1, CG3270,
AnxB11, CtsF, CG3397, magu, IA-2, dac, Cyp4e1, Nup35, CDK2AP1, S, COX5B, CG10462, CG1663, snoRNA:Me28S-A2113, ebd2, CG14286, mir-982, Asap, Ilp8, Mpv17, CG9416, cad, asRNA:CR46255, FBgn0086032, Cyp1,
CG12290, skl, CG32206, Pof, spartin, P58IPK, emc, RhoGAP16F, MESR6, CG4467, Atg8b, beta-Spec, yip2, nod, Ak2, asRNA:CR44703, CG31230, CG3328, Tbc1d22, Ptx1, p38b, CG16779, lilli, CG10565, jeb,
tbrd-3, lncRNA:CR45564, tRNA:Leu-CAA-2-3, cwo, CG2017, lncRNA:CR44129, lncRNA:CR45819, CG42327, mRpL1, MKP-4, nocte, lncRNA:CR45280, ImpE3, CG17104, Dys, nAChRalpha7, Prp8, CG3630, Sgt1, CG15822, ple, Pvf1, CR45391, Ndae1, vsg,
CG42524, BobA, TRAM, CG10348, CG13613, para, cmet, CG8170, lncRNA:CR45352, lncRNA:CR44994, Trf2, Dis3, Epp, prd, lncRNA:CR44743, FBgn0001981, Tsp42Er, CG30472, CG6006, rdgBbeta, CG32147, CG8586, CR10102, be, CG8180,
tko, Atg3, CG11151, CG6867, CG30380, CG17625, lncRNA:CR46113, asRNA:CR45873, GstO3, Treh, BCL7-like, CG32407, SpdS, CG4678, CG11791, mRpS33, lncRNA:CR45793, Mbs, Ntan1, CG13171, CadN, CG8036, CG31102, gro, lncRNA:CR45937,
CR31292, CG30289, eEF1gamma, CG4995, Girdin, Dtg, Alg1, LpR2, UbcE2H, Cyp6a8, Prtl99C, CG5555, CG4572, zf30C, CG11030, gish, Chd64, fabp, Cdc42, CG9500, vkg, wbl, Pgk, CG1146, CG10866,
Cyt-b5-r, nrv3, Ttc19, CG10947, U4-U6-60K, rdgA, CG4970, snf, Df31, CG33791, a, Setx, Sec61alpha, CG3091, scramb1, robo3, AnxB9, YME1L, CG34132, Glos, seq, CG32447, Utx, Sms, CG32547,
Dop1R2, toe, asRNA:Eig63F-2, Mccc1, Tsp68C, mir-966, Rpn5, Mrp4, Sin3A, RagC-D, wech, Achl, Rtca, Mipp1, CG12054, rb, mt:ATPase8, CG5116, Glys, Su(var)2-HP2, Oli, RpS30, FBgn0038035, kuz, Myc,
Spindly, Snap29, CG13917, Rab5, CG14561, Sh, Mkk4, Kap3, myo, C1GalTA, CG33932, CG9331, ncm, svr, CG43070, CG42594, scrt, Dmtn, CG10151, SP1173, Sym, tun, Csk, Vdup1, mEFTs,
CG14669, CG32221, mfas, Axn, mthl1, Fs, lncRNA:CR32835, pyr, AP-2alpha, CG14223, CG42336, CG32767, promL, lncRNA:CR45661, atl, BomT2, CG11961, vir-1, mir-990, Synj, RnpS1, CG10211, tau, snoRNA:CG43051-a, sqh,
CG12206, CR43734, RpS28a, Bicra, CG32432, Sec23, CG13599, CG5793, wnd, Trm7-32, CG3009, Dhit, FBgn0259822, DIP-eta, spz, ast, obst-A, CG13203, Grp170, ckd, sc, CG8993, CG8046, Idgf5, Osi7,
CG6106, Helz, CG3788, AMPdeam, dachs, CycH, CG5618, chif, CG9338, CG9205, Jheh3, Dbx, Spn42Da, SERCA, Apc, dpr6, klg, CG14502, l(2)03659, CG31088, CG14342, tej, CG43163, CG46339, Hrb27C,
Eip75B, OtopLc, Ugt36D1, Eip78C, RabGGTa, grim, pum, SNRPG, Wsck, wrd, Arglu1, lncRNA:CR45531, Sar1, Orct2, lncRNA:CR44999, CG45544, PGRP-LF, orb, glec, P5CS, stl, Ctr1B, CG9609, TfAP-2, MFS3,
Hmt4-20, RhoL, CG8051, tRNA:iMet-CAT-1-3, Acbp2, Tdc1, CG4239, mu2, Syn1, gl, lncRNA:CR44032, eg, mid, CG4928, Nrg, NAT1, mthl5, CG6765, CCT5, CG4101, nsl1, Nepl16, CG30414, dpr19, CG2747,
CG30196, siz, CG42748, FBgn0261353, CG34347, CG13630, CG4612, NetB, Gli, Ppn, AP-2sigma, Spt7, CCHa2-R, ps, sog, Tsp66E, tal-2A, CG3092, Drp1, lncRNA:CR44023, asRNA:CR45026, PGRP-LC, CG11825, GlcAT-P, CG1463,
smash, CG13560, CG9662, elm, lncRNA:CR44568, CG17030, CG8176, CG14591, shop, lncRNA:CR43423, Atat, c12.1, Gpdh1, lncRNA:CR42651, Nf-YC, snRNA:U1:95Ca, beta-Man, Vps39, Awh, c(3)G, lncRNA:CR45668, tRNA:Pro-CGG-2-3, CG10332, Pka-R1, yem,
TrxT, CG46321, tRNA:Ile-AAT-1-3, FBgn0263039, CG1440, CG1307, Parp1, CG3342, lncRNA:CR44997, Axud1, CG8441, CG8132, Usp32, Rpn2, CG15549, CG12236, NimB2, asRNA:CR45549, lov, alphaSnap, Drep3, snRNA:LU, CG31141, Tpi, galla-1,
lncRNA:CR46126, CG43131, hay, Ire1, yin, Vamp7, FBgn0284250, trbl, CG10576, rdx, Syt14, Rhau, Non2, CG43707, CG9784, CG32700, Sqor, CG8679, CG7275, CG30195, CG5535, Bcat, CG15528, IleRS-m, mir-9376,
Su(Ste):CR42430, CG17493, tacc, asRNA:CR44960, lncRNA:CR45036, CG42724, meso18E, CG12935, CG3149, CG32276, lectin-24Db, CG18766, Ptpa, uzip, Hnf4, tfc, vas, lncRNA:CR45565, Pif1A, CG3862, Snoo, asRNA:CR45890, CG14621, lncRNA:CR45674, CG13894,
CG15082, Myo61F, Chrac-16, CG5554, Mkp3, Dpm3, ari-1, Cyp6v1, lncRNA:CRG, Jon65Aii, lncRNA:CR45949, Obp99d, CG43982, stops, IntS12, CG34348, lncRNA:CR44991, CG30496, CG6154, Sfxn2, mRpL27, Tg, Syx6, cas, Jhbp14,
conv, fz4, CG2909, M6, CG14257, mir-4973, rtet, amrt, RhoGEF3, CG14285, lncRNA:CR45148, lncRNA:CR44068, uif, Nufip, lncRNA:CR30055, mir-313, CG15877, mrj, simj, CG44290, Nox, CG31635, vret, Srpk79D, Pglym78,
Ythdc1, ATPCL, mmd, snsl, ND-15, CG13392, mir-2496, CG8230, lncRNA:CR44100, tara, caly, Xrp1, Idh, CG8501, Atpalpha, CG34290, CG14234, CG7509, CG9328, moody, scaf6, nac, Crtc, smo, Ras85D,
lncRNA:CR45638, Swip-1, twz, Mekk1, CG42322, Idgf2, Sgsh, CG1943, ND-42, beat-Vb, CG8547, Epg5, gzl, Sirt2, CG15435, Dab, Msr-110, CG15247, GC, Agpat3, lncRNA:CR45754, Saysd1, nonC, Nmnat, l(2)34Fd,
asRNA:CR44959, Fam92, roh, Set2, snu, Delta, Rrp1, CR42842, snoRNA:2R:9445410, PGRP-LA, CG2256, Unr, CG43051, Mes2, CG12057, ND-MWFE, CG43867, Use1, D, snoRNA:Psi28S-1180, Tango5, CR30374, Shawl, Trmt112, NitFhit,
CG14220, lncRNA:CR45125, Dsp1, MsrA, miple2, slmo, Arc2, CG6656, Rbp1-like, mwh, Sans, Rcd4, mib1, FBgn0265190, ND-49, CG42749, lncRNA:CR46094, Polr2F, Socs36E, trr, CG3663, CG32137, sncRNA:419, mRpL35, mir-277,
Doc1, CG15186, CG42540, kni, asRNA:CR45367, DIP-gamma, FBgn0033356, CG7878, velo, RhoBTB, Pc, EDTP, rdgB, CG14683, lbk, eIF3f1, CG7778, CG1628, Sec16, CG5541, cib, cic, CG15894, CG13185, CG34430,
CG1801, tsh, Tctp, twit, unpg, CG14042, HDAC1, lace, CG3860, CG6951, spdi, Roc1a, Atu, lncRNA:CR44281, Cyp301a1, CG9171, Cka, pot, MBD-like, mir-4955, CG16853, CG14406, NimC3, CG4009, lncRNA:CR43641,
Got2, CG34367, lncRNA:CR45540, 5-HT7, CG4133, Vps13, RpS14a, CG15431, CG8541, Flad2, CG5388, lncRNA:CR43836, lncRNA:CR45915, VhaAC45RP, SPE, mgl, Mettl3, su(sable), CG44774, egl, tRNA:Ile-TAT-1-1, CG42342, hig, Pex13, mir-967,
Sr-CII, CG14795, CG4658, CG3842, CG11811, betaGlu, par-1, lncRNA:CR33963, didum, CG3984, mts, lncRNA:CR32194, Wdr92, CG11828, Naa80, Cks85A, nudC, CG2519, lncRNA:CR43870, snoRNA:Or-CD11a, CG6357, bi, CG14440, Sp1, Drak,
porin, CG2765, HtrA2, Drep2, Hpr1, swif, AGO1, mRpL32, HnRNP-K, CG13465, Rab3GAP1, CG9760, fliI, dsd, wda, Tsp29Fb, Rac2, hep, FBgn0264751, pan, rost, Phae1, AP-1-2beta, CR43158, trn,
CG9436, lncRNA:CR45900, TM9SF3, Nasp, CG8188, CG15544, CG6659, CG44153, snoRNA:Me28S-C3227b, CG6429, CG4455, CG1354, lncRNA:CR45527, pst, Moca-cyp, CG32512, CG15071, CG44837, Nadk2, CG10466, CHES-1-like, rgn, Pxn, Tssk, lncRNA:acal,
CG42674, lncRNA:CR45461, bic, mir-310, FBgn0053199, out, Fpgs1, haf, CG5853, CG30349, Megf8, CG32507, BBIP1, stj, lncRNA:CR44758, pnr, CG14082, lncRNA:CR45297, cyst, Hsp70Ba, lncRNA:CR44312, lncRNA:CR44591, snoRNA:Psi28S-2648, br, Tmem214,
CG12438, CG7016, CG4194, CG17122, CG31145, AOX1, FBgn0033075, CG1785, asRNA:CR44124, slp1, CG11034, CG42568, sn, CG18547, pns, CG42238, puc, Sodh2, tRNA:Thr-CGT-1-1, snoRNA:CG31191-a, lncRNA:CR44920, CG31760, Serinc, eIF5, mir-9377,
Idua, CG5885, CG5068, snoRNA:Me28S-U2134a, bond, CG9849, tub, RpL4, CG10237, Sry-beta, CG14050, Prip, betaNACtes2, Syt1, Debcl, ocm, Ahcy, lush, CG34228, CG14118, px, snoRNA:Me28S-A3407a, CG7985, brat, CG11122,
dom, CG14551, elav, sr, FBgn0266448, lncRNA:CR34044, beat-IIa, FBgn0026370, ball, aPKC, HDAC3, snoRNA:U14:30Eb, asRNA:CR45889, CG3078, MESR4, Prosalpha6, Hyls1, COX8, lncRNA:CR45938, CG14777, FBgn0029082, HmgD, CG17754, CG7091, CtsB,
lncRNA:CR45542, gol, CG8066, pcs, puml, asRNA:CR45143, GXIVsPLA2, ago, Toll-9, RpS25, Miro, LManI, asRNA:CR46005, CG30116, ome, lncRNA:CR32773, CG6966, hth, su(r), CG15743, cv-d, CG9737, CG8004, Fatp1, CG14855,
fz3, msi, CG7772, lncRNA:CR44966, rdog, CG7536, tRNA:Ser-TGA-1-1, Hsp70Ab, Atg5, Liprin-alpha, CG8892, lncRNA:CR46090, bark, tRNA:Ile-AAT-1-5, CG44008, Cyp4ad1, ScpX, CG5079, et, CG12017, msl-1, Arc1, CG9175, Rcd-1, CG6428,
CG9815, Naglu, jtb, Cyt-c-p, Ddr, CG9630, Asph, CG31650, sona, TppII, CG10802, CG14655, Osi24, asRNA:CR45804, CG34136, Mad1, Jra, CG33914, CG5758, mir-312, CCT4, CG9514, nes, yellow-k, lncRNA:CR45354,
tup, fy, FBgn0262511, Spn28Dc, Gale, CG33523, Drl-2, CG3402, sax, mir-1001, pad, l(1)sc, Scgdelta, Vha16-1, CG2116, CG14767, CG12964, CG14246, CG33268, tx, CG15747, Lam, EndoGI, sand, wg,
CG6044, CG8611, CG18467, tRNA:Val-TAC-1-1, RpL14, DZIP1, FBgn0039959, Nmt, dpr2, tweek, yellow-f, lncRNA:CR44411, CG8306, Mst33A, lncRNA:CR45407, Rev1, Ubc6, Ulp1, lncRNA:CR44938, lncRNA:CR45641, fend, CG18549, muc, Bin1, dmrt93B,
snoRNA:Psi28S-1175a, wtrw, Sox14, CG32834, zfh2, Tom7, CG42240, Ets65A, p47, kcc, lncRNA:CR45277, Asx, CG6693, Ald1, Gtpx, asRNA:CR45479, lncRNA:CR44764, lncRNA:CR45634, CG33307, Hr4, mir-9374, Ccdc114, CG30283, CG8870, CG12420,
Abca3, aralar1, CG9667, CG15739, CG4497, CG34445, sif, CG14636, lncRNA:CR44913, CG7328, mor, asRNA:CR45009, Sap-r, CG7707, CG13427, CheB93b, Bacc, AIMP1, lncRNA:CR43945, CG6330, Mec2, sens-2, CG11345, GstE2, cora,
MAN1, Glut4EF, CG34354, EloA, Ddc, Gpo1, asRNA:CR45281, lncRNA:CR43963, hpo, CG5510, mub, Ak1, Cpr73D, CG6073, NELF-B, Tret1-1, eys, E(spl)mdelta-HLH, Rabex-5, CG14853, CG17328, Atox1, mRpL16, CG34353, ken,
tRNA:Leu-CAA-2-2, CG33672, Zdhhc8, nw, VGlut, SMC1, lncRNA:CR43878, yki, CG9426, CG18659, CG5902, D2hgdh, CG15097, Unc-76, GstD3, tna, AdamTS-B, ENGase, ed, CG6426, Usp12-46, Or49b, chk, Dbct, CG3638,
PI31, CG17646
